microRNA set: cytoplasmic ribonucleoprotein granule (GO:0036464)
Species: Rattus norvegicus
Database: miEAA, GO Annotations indirect mature

microRNAs (2):
- rno-miR-124-3p
- rno-miR-133a-5p
